GO term: histone binding
Species: Canis lupus familiaris
Database: Gene Ontology annotations
Description: Binding to a histone, any of a group of water-soluble proteins found in association with the DNA of eukaryotic or archaeal chromosomes. They are involved in the condensation and coiling of chromosomes during cell division and have also been implicated in gene regulation and DNA replication. They may be chemically modified (methylated, acetlyated and others) to regulate gene transcription.
Identifier: GO:0042393
Parent terms: is a protein binding
Aspect: molecular function
Evidence codes: IBA biological aspect of ancestor; IEA electronic annotation

Genes annotated directly (3):
- COPRS (coordinator of PRMT5 and differentiation stimulator): enables, IEA; IBA
- SFMBT1 (Scm like with four mbt domains 1): enables, IEA; IBA
- SFMBT2 (Scm like with four mbt domains 2): enables, IEA; IBA

Genes annotated directly: enables, IEA (66):
- EZH2 (enhancer of zeste 2 polycomb repressive complex 2 subunit)
- WDR5B (WD repeat domain 5B)
- A0A8I3PQH9
- RBBP5 (RB binding protein 5, histone lysine methyltransferase complex subunit)
- STPG4 (sperm-tail PG-rich repeat containing 4)
- RNF20 (ring finger protein 20)
- TBL1XR1 (TBL1X/Y related 1)
- TP53BP1 (tumor protein p53 binding protein 1)
- UHRF2 (ubiquitin like with PHD and ring finger domains 2)
- IPO9 (importin 9)
- DNAJC9 (DnaJ heat shock protein family (Hsp40) member C9)
- TONSL (tonsoku like, DNA repair protein)
- UHRF1 (ubiquitin like with PHD and ring finger domains 1)
- MLLT10 (MLLT10 histone lysine methyltransferase DOT1L cofactor)
- MCM2 (minichromosome maintenance complex component 2)
- ATRX (ATRX chromatin remodeler)
- H2AX (H2A.X variant histone)
- PRMT7 (protein arginine methyltransferase 7)
- WDR5 (WD repeat domain 5)
- RAG1 (recombination activating 1)
- PWWP2A (PWWP domain containing 2A)
- ANP32E (acidic nuclear phosphoprotein 32 family member E)
- BRDT (bromodomain testis associated)
- CTCFL (CCCTC-binding factor like)
- DNAJC2 (DnaJ heat shock protein family (Hsp40) member C2)
- VPS72 (vacuolar protein sorting 72 homolog)
- HINFP (histone H4 transcription factor)
- ASF1B (anti-silencing function 1B histone chaperone)
- APLF (aprataxin and PNKP like factor)
- APBB1 (amyloid beta precursor protein binding family B member 1)
- UIMC1 (ubiquitin interaction motif containing 1)
- KDM5A (lysine demethylase 5A)
- GRWD1 (glutamate rich WD repeat containing 1)
- PRMT6 (protein arginine methyltransferase 6)
- RBBP4 (RB binding protein 4, chromatin remodeling factor)
- SAMD13 (sterile alpha motif domain containing 13)
- NOC2L (NOC2 like nucleolar associated transcriptional repressor)
- HPF1 (histone PARylation factor 1)
- NPM3 (nucleophosmin/nucleoplasmin 3)
- RNF168 (ring finger protein 168)
- HAT1 (histone acetyltransferase 1)
- HDAC2 (histone deacetylase 2)
- NPM1 (nucleophosmin 1)
- JAK2 (Janus kinase 2)
- USP16 (ubiquitin specific peptidase 16)
- DTX3L (deltex E3 ubiquitin ligase 3L)
- WDTC1 (WD and tetratricopeptide repeats 1)
- SNCA (synuclein alpha)
- PHF6 (PHD finger protein 6)
- SART3 (spliceosome associated factor 3, U4/U6 recycling protein)
- ZNHIT1 (zinc finger HIT-type containing 1)
- SCML4 (Scm polycomb group protein like 4)
- SMARCA2 (SWI/SNF related, matrix associated, actin dependent regulator of chromatin, subfamily a, member 2)
- SMARCA4 (SWI/SNF related, matrix associated, actin dependent regulator of chromatin, subfamily a, member 4)
- IPO7 (importin 7)
- USP49 (ubiquitin specific peptidase 49)
- WRAP53 (WD repeat containing antisense to TP53)
- SPHK2 (sphingosine kinase 2)
- PRKCB (protein kinase C beta)
- MLLT6 (MLLT6, PHD finger containing)
- KMT5C (lysine methyltransferase 5C)
- DAXX (death domain associated protein)
- STPG1 (sperm tail PG-rich repeat containing 1)
- SAP30L (SAP30 like)
- SMARCA5 (SWI/SNF related, matrix associated, actin dependent regulator of chromatin, subfamily a, member 5)
- MCM3AP (minichromosome maintenance complex component 3 associated protein)

Genes annotated directly: enables, IBA; IEA (49):
A0A8I3NCX3, A0A8I3ND75, A0A8I3NQX9, A0A8I3PA33, A0A8I3PSK4, AIRE, ANP32A, ANP32B, ASF1A, ATAD2, ATAD2B, BAZ1B, CHD1, CHD2, CHD3, CHD4, CHD5, CHD8, DEK, HJURP, INO80, L3MBTL1, L3MBTL2, L3MBTL3, L3MBTL4,
LOC100686146, LOC100688177, LOC611067, MBTD1, NASP, NCAPD2, NCAPD3, NPM2, PHC1, PHC2, PHC3, PTMA, PTMS, SAMD7, SBNO1, SBNO2, SCMH1, SCML2, SMARCA1, SPTY2D1, SRCAP, SSRP1, SUPT6H, YEATS2

Genes annotated directly: enables, IBA (14):
- A0A8I3MMK0
- A0A8I3NVP5
- A0A8I3NWY3
- A0A8I3PFA5
- A0A8I3PM98
- CHD6 (chromodomain helicase DNA binding protein 6)
- CHD7 (chromodomain helicase DNA binding protein 7)
- LOC119868780 (uncharacterized LOC119868780)
- NAP1L4 (nucleosome assembly protein 1 like 4)
- SAMD11 (sterile alpha motif domain containing 11)
- SMARCC1 (SWI/SNF related, matrix associated, actin dependent regulator of chromatin subfamily c member 1)
- SMARCC2 (SWI/SNF related, matrix associated, actin dependent regulator of chromatin subfamily c member 2)
- TSPYL2 (TSPY like 2)
- TSPYL5 (TSPY like 5)
